# tag-325

Organism: Caenorhabditis elegans
Source: WormEnrichr library PPI Hubs BioGRID 2018
Set type: interaction partners of the named gene

Genes (10):
- src-2 (Tyrosine protein-kinase src-2)
- C34D4.2 (Serine/threonine-protein phosphatase)
- rbm-3.1 (RRM domain-containing protein)
- F21H7.3 (Serpentine Receptor, class E (Epsilon))
- nhr-251 (Nuclear Hormone Receptor family)
- prk-1 (Serine/threonine-protein kinase 1)
- ZK938.1 (Serine/threonine-protein phosphatase)
- mlc-4 (Myosin regulatory light chain)
- chtb-3 (EB domain-containing protein)
- pen-2 (Gamma-secretase subunit pen-2)
